Organism: Danio rerio
Source: FishEnrichr library GO Molecular Function 2018
Set type: genes annotated to a Gene Ontology molecular function

Genes (13):
dlg1a dlg1b dlg2 dlg3 dlg4b erbin gnas scrib shank1 shank2b shank3a shank3b si:ch1073-450f2

Set: ionotropic glutamate receptor binding (GO:0035255)
